Organism: Homo sapiens
Source: Gene Ontology annotations
Aspect: biological process
Evidence codes: IBA biological aspect of ancestor; IDA direct assay; IEA electronic annotation; ISS sequence or structural similarity

Genes annotated directly (3):
- PSAP (prosaposin): involved in, IDA PMID:16905746
- GALC (galactosylceramidase): involved in, IDA PMID:15657896; IDA PMID:8399327; IEA; ISS; 1 more
- GBA3 (glucosylceramidase beta 3 (gene/pseudogene)): involved in, IDA PMID:17595169

GO term: galactosylceramide catabolic process
The chemical reactions and pathways resulting in the breakdown of galactosylceramides, any compound formed by the replacement of the glycosidic hydroxyl group of a cyclic form of galactose by a ceramide group.
Identifier: GO:0006683
Synonyms: galactosylceramide breakdown; galactosylceramide catabolism; galactosylceramide degradation
Parent terms: is a galactosylceramide metabolic process; is a galactolipid catabolic process; is a glycosylceramide catabolic process
